DMRTA2 (DMRT like family A2)
Homo sapiens, ChEA3 tissue library, liver

Content: genes co-expressed with the factor in samples of this tissue

Co-expressed genes (300):
GBX2 KRT81 TLX3 GRIN2D LHX5 RP11-428O23.1 GPR156 HOXC13 TCOF1 CDK5R2 RP11-546B8.6 AE000658.25 FOXL2 KCNJ12 CDKN2A FOXM1 HCN2 MYPN RIMS4 AVPR2 L1CAM SLC7A5 SHISAL1 NSUN2 RRP1B
HOXC5 JPH3 NUP188 SPINK6 CITED1 SIX2 NEUROG2 BASP1 NCOR2 PRPF8 RP11-666O2.4 MGAT5B YBX1 CBX2 CRYBA2 LMO1 DPY19L2P5 TMEM250 SF3A1 LY6K HOXC9 MYO10 DDX23 CYCSP6 TKT
IGFL1P1 CAD SH3GL2 RP11-350O14.18 HNRNPAB NONO RAD51L3-RFFL CDC6 GCN1 GATA2 CHRNA9 NMNAT2 KMT5AP1 SEC16A CCT5 FOXE1 ZMYND19 KRT9 LAS1L LRFN4 PGAM5 AC024162.2 SMIM45 CALHM3 GABRQ
NPY4R2 LARP1 RABL6 PWP2 ARHGAP39 BRPF1 CIZ1 RP11-31H15.2 ADCY3 LRP8 TEX36 KIAA0319 PAX4 CHAF1A HR TSSK5P USP5 NPY4R RSPH4A HOXC11 FBXL16 PRRC2B STIP1 DLX3 PLCD3
CDC25B PRSS21 ENTR1 CHRM4 PSMC3IP RAD21 WBP11 FLNA FOXL2NB DLX4 POLR2A NOP2 HOXC6 MNX1 RPL8 AP000705.6 LLNLR-271C9.1 TRIP13 STXBP1 NELFB DHX37 RP11-810P12.1 PKN3 AMTN QSOX2
KIAA1549 CTD-2571E19.3 NDOR1 IRAK1 PFAS SNRNP200 FIBCD1 GNG13 HOXC10 UHRF1 SENP3 NUP210 HCFC1 GPRIN1 RP11-718M20.5 ANKRD13B BCAR3 NACC1 EIF5A EXOSC2 CCDC77 TWNK MPP2 HUWE1 AC073415.2
LDHB PPP1R26 BEGAIN EIF1P4 PTBP1 ANKRD63 SET PITX1 CCDC166 PHF19 PODXL2 DCAF13P2 TRABD2A MYBL2 MCIDAS PDGFRB RHOV NCAPD2 AKR1B1 ELF4 PDXK SLC6A7 C5orf34 MAML1 SNAPC4
INCENP HASPIN SNRPCP1 DLX1 DHX30 TRAF2 ADRM1 CTD-2161E19.1 COL6A4P1 KLHDC7B CLSPN PRDM12 RP1-85D24.1 MCM2 GEMIN4 MYBBP1A TEAD4 TRIM16L EFTUD2 GSG1L2 ULK1 RP11-241M13.2 KIF18B DYNC1H1 PPM1G
TSR1 CAMSAP1 UGT1A7 DDX39BP2 PSMD3 RCC2 HPCAL1 OXCT1 KRT7 NLGN3 HNRNPM BARHL1 ISL2 RP11-849F2.7 SLC12A3 TLE2 DPYSL5 TM4SF19 RRP1 RP1-290F12.3 PRRC2A PFN1 C8orf33 CH17-8C20.4 PLEC
NOTCH1 LONP1 PRKX CLPTM1L SETD1B PKM AC090094.1 PRPF19 RP11-554D14.4 EIF3B WDR4 SLC38A1 NKAIN1P1 GDF1 RP11-752G15.4 PIK3C2B CH507-42P11.8 ABL1 SIM2 EIF4HP1 PDZD4 EIF4G1 CDK16 CTD-2135J3.4 U2AF1
COX4I1P2 PSAP FNDC10 ASF1B SMC1A PXN GLP2R AVPI1 AK4P3 CHERP TOR4A GNAI2P2 RP5-860F19.8 KHSRP DDX54 TULP3 RAB35 MYO1E ASPNAT ECEL1P3 DBF4B DNMT1 RP11-434D2.9 CHAF1B LMNB2
FXR2 FOXO6 HMGXB3 DHX33 QRFP KIF7 EEF1A2 FLYWCH2 RTL6 FAAHP1 TINCR NME2 PRKDC FOXK1 NUP214 DYNC2I2 NPTX1 ATP1A3 TRIM28 ICE1 PSMD11 WRAP53 HROB CDR2L SART3
